# Rhein CTD 00001002

Organism: Homo sapiens
Source: Enrichr library DSigDB
Set type: genes related to a drug: targets, kinase assay hits, perturbation signatures and literature links
Resource: http://tanlab.ucdenver.edu/DSigDB/DSigDBv1.0/

Genes (44):
AHR, ALOX15, BAZ2B, BCL2L1, BLM, CASP6, CCR6, CTDSP1, CXCR6, DNMT1, EGF, EHMT2, ERBB2, ESR1, FEN1, GLS, GSTO1, HIF1A, HKDC1, HSD17B10, HSP90AA1, HSP90AB1, KDM4A, KDM4E, MAPT,
MCL1, NFE2L2, NFKB1, PAFAH2, PLA2G7, POLB, POLH, POLI, POLK, PRMT1, PTGS2, PTPN7, RBBP8, RBBP9, RECQL, RELA, SIX1, VEGFA, WRN
